Organism: Homo sapiens
Source: Enrichr library PheWeb 2019
Set type: genes mapped to variants associated with a trait
Resource: http://pheweb.sph.umich.edu/

Genes (10):
PDGFA, CHST8, AJAP1, ZNF804B, EEF2KMT, TAFA5, MBL2, INSR, KAZN, SLC66A2

Set: Atrophic gastritis
